# TGF-beta signaling pathway

Organism: Danio rerio
Source: FishEnrichr library KEGG 2019
Set type: genes taking part in a curated pathway

Genes (107):
acvr1ba acvr1c acvr1l acvr2aa acvr2ba amh bambia bambib bmp16 bmp2b bmp4 bmp5 bmp6 bmp7a bmp7b bmp8a bmpr1aa bmpr1ab bmpr1ba bmpr1bb bmpr2a bmpr2b chrd crebbpa crebbpb
cul1a cul1b dcn e2f4 e2f5 ep300a ep300b fmodb fsta gdf5 gdf6a gdf6b gdf7 hamp hjv id1 id2a id2b id3 id4 ifng1 inhbab inhbb lft1 lft2
ltbp1 mapk1 mapk3 mycb nbl1 ndr1 neo1a nog2 nog3 pitx2 ppp2caa ppp2cab ppp2cb ppp2r1ba ppp2r1bb rbl1 rbx1 rgma rgmb rgmd rhoaa rhoab rhoac rhocb rock1
rock2b rps6kb1a rps6kb1b skp1 smad1 smad10a smad2 smad3a smad4a smad5 smad6b smad7 smad9 smurf1 smurf2 sp1 spaw tfdp1a tgfb1a tgfb1b tgfb2 tgfb3 tgfbr1a tgfbr1b tgfbr2b
tgfbr2l tgif1 thbs1b tnfa zfyve16 zfyve9a zgc:153713
